GO term: negative regulation of protein catabolic process
Species: Macaca mulatta
Database: Gene Ontology annotations
Description: Any process that stops, prevents or reduces the frequency, rate or extent of protein catabolic process.
Identifier: GO:0042177
Synonyms: down regulation of cellular protein breakdown; down regulation of cellular protein catabolic process; down regulation of cellular protein catabolism; down regulation of cellular protein degradation; down regulation of protein catabolic process; down-regulation of cellular protein breakdown
Parent terms: is a negative regulation of catabolic process; is a regulation of protein catabolic process; is a negative regulation of protein metabolic process
Regulates: negatively regulates protein catabolic process
Child terms with annotated genes: negative regulation of low-density lipoprotein particle receptor catabolic process (2); negative regulation of membrane protein ectodomain proteolysis (6); negative regulation of elastin catabolic process (1); negative regulation of proteasomal protein catabolic process (47); negative regulation of protein catabolic process in the vacuole (2); negative regulation of chaperone-mediated autophagy (3); negative regulation of ubiquitin-dependent protein catabolic process (45)
Aspect: biological process
Evidence codes: IBA biological aspect of ancestor; IEA electronic annotation

Genes annotated directly (3):
- AZIN2 (antizyme inhibitor 2): involved in, IEA; IBA
- AZIN1 (antizyme inhibitor 1): involved in, IBA; IEA
- LOC705256 (antizyme inhibitor 2-like): involved in, IBA

Genes annotated directly: involved in, IEA (28):
- ADGRB1 (adhesion G protein-coupled receptor B1)
- ATRAID (all-trans retinoic acid induced differentiation factor)
- CDK5RAP3 (CDK5 regulatory subunit associated protein 3)
- DAB2IP (DAB2 interacting protein)
- EGFR (epidermal growth factor receptor)
- FLNA (filamin A)
- FMN2 (formin 2)
- HMGCR (3-hydroxy-3-methylglutaryl-CoA reductase)
- INS (insulin)
- IRAK3 (interleukin 1 receptor associated kinase 3)
- MAD2L2 (mitotic arrest deficient 2 like 2)
- MDM4 (MDM4 regulator of p53)
- NELL1 (neural EGFL like 1)
- NOS2 (nitric oxide synthase 2)
- NQO1 (NAD(P)H quinone dehydrogenase 1)
- PARK7 (Parkinsonism associated deglycase)
- PHB1 (prohibitin 1)
- PHF20L1 (PHD finger protein 20 like 1)
- PIN1 (peptidylprolyl cis/trans isomerase, NIMA-interacting 1)
- PRKCG (protein kinase C gamma)
- RGP1 (RGP1 homolog, RAB6A GEF complex partner 1)
- RIC1 (RIC1 homolog, RAB6A GEF complex partner 1)
- SF3B3 (splicing factor 3b subunit 3)
- SIRT2 (sirtuin 2)
- SNX12 (sorting nexin 12)
- SNX3 (sorting nexin 3)
- TRIM40 (tripartite motif containing 40)
- UFSP2 (UFM1 specific peptidase 2)

Further genes annotated to more specific terms (68):
- ALAD (aminolevulinate dehydratase)
- ANXA2 (annexin A2)
- AQP11 (aquaporin 11)
- BAG5 (BAG cochaperone 5)
- BAG6 (BAG cochaperone 6)
- CAMLG (calcium modulating ligand)
- CBX4 (chromobox 4)
- CCAR2 (cell cycle and apoptosis regulator 2)
- CSNK2A2 (casein kinase 2 alpha 2)
- CST3 (cystatin C)
- CTSA (cathepsin A)
- DDRGK1 (DDRGK domain containing 1)
- DMPK (DM1 protein kinase)
- EIF3H (eukaryotic translation initiation factor 3 subunit H)
- FBXO32 (F-box protein 32)
- FHIT (fragile histidine triad diadenosine triphosphatase)
- FURIN (furin, paired basic amino acid cleaving enzyme)
- GABARAPL2 (GABA type A receptor associated protein like 2)
- GIPC1 (GIPC PDZ domain containing family member 1)
- HFE (homeostatic iron regulator)
- HIPK2 (homeodomain interacting protein kinase 2)
- HSP90AB1 (heat shock protein 90 alpha family class B member 1)
- IL10 (interleukin 10)
- KAT2A (lysine acetyltransferase 2A)
- KAT2B (lysine acetyltransferase 2B)
- KLHL40 (kelch like family member 40)
- LAMP3 (lysosomal associated membrane protein 3)
- LAPTM4B (lysosomal protein transmembrane 4 beta)
- MAP1A (microtubule associated protein 1A)
- MARCHF7 (membrane associated ring-CH-type finger 7)
- N4BP1 (NEDD4 binding protein 1)
- NOP53 (NOP53 ribosome biogenesis factor)
- OGT (O-linked N-acetylglucosamine (GlcNAc) transferase)
- OPHN1 (oligophrenin 1)
- PML (PML nuclear body scaffold)
- PRMT6 (protein arginine methyltransferase 6)
- PSEN1 (presenilin 1)
- PSMF1 (proteasome inhibitor subunit 1)
- PTPN3 (protein tyrosine phosphatase non-receptor type 3)
- RPL5 (ribosomal protein L5)
- RPP21 (ribonuclease P subunit p21)
- SGTA (small glutamine rich tetratricopeptide repeat co-chaperone alpha)
- SNCA (synuclein alpha)
- SNRNP70 (small nuclear ribonucleoprotein U1 subunit 70)
- STK33 (serine/threonine kinase 33)
- STYX (serine/threonine/tyrosine interacting protein)
- SVIP (small VCP interacting protein)
- TAF1 (TATA-box binding protein associated factor 1)
- TIMP1 (TIMP metallopeptidase inhibitor 1)
- TIMP2 (TIMP metallopeptidase inhibitor 2)
- TIMP3 (TIMP metallopeptidase inhibitor 3)
- TIMP4 (TIMP metallopeptidase inhibitor 4)
- TLK2 (tousled like kinase 2)
- TRIM39 (tripartite motif containing 39)
- TTC36 (tetratricopeptide repeat domain 36)
- UBXN1 (UBX domain protein 1)
- UBXN2A (UBX domain protein 2A)
- UCHL5 (ubiquitin C-terminal hydrolase L5)
- USP14 (ubiquitin specific peptidase 14)
- USP25 (ubiquitin specific peptidase 25)
- USP26 (ubiquitin specific peptidase 26)
- USP38 (ubiquitin specific peptidase 38)
- USP5 (ubiquitin specific peptidase 5)
- USP7 (ubiquitin specific peptidase 7)
- USP8 (ubiquitin specific peptidase 8)
- USP9X (ubiquitin specific peptidase 9 X-linked)
- WAC (WW domain containing adaptor with coiled-coil)
- WDR20 (WD repeat domain 20)
